GO term: cell migration involved in vasculogenesis
Species: Mus musculus
Database: Gene Ontology annotations
Description: The orderly movement of a cell from one site to another that will contribute to the differentiation of an endothelial cell that will form de novo blood vessels and tubes.
Identifier: GO:0035441
Parent terms: is a cell migration; part of vasculogenesis
Child terms with annotated genes: cell migration involved in coronary vasculogenesis (1)
Aspect: biological process
Evidence codes: IMP mutant phenotype

Genes annotated directly (3):
- Pdgfrb (platelet derived growth factor receptor, beta polypeptide): involved in, IMP PMID:14624252
- Rtn4 (reticulon 4): involved in, IMP PMID:23625008
- Setd2 (SET domain containing 2): acts upstream of or within, IMP PMID:20133625

Further genes annotated to more specific terms (1):
Nrp1
